Organism: Candida albicans SC5314
Source: Candida Genome Database phenotype annotations

Genes whose perturbation gives this phenotype (1):
- AQY1 (Aqy1p): null, homozygous diploid, classical genetics, greater-than-wild type resistance to both hyper- and hypoosmotic shock PMID:11746601

Phenotype: osmotic stress resistance: increased
The level of resistance to high or low osmolarity.
